Rbpj (recombination signal binding protein for immunoglobulin kappa J region)
Mus musculus, TransmiR v3, literature

Activated microRNAs (2):
- mmu-mir-125a: PMID 26759236
- mmu-mir-99b: PMID 26759236

Repressed microRNAs (2):
- mmu-mir-155: feedback loop; PMID 24996169
- mmu-mir-182: PMID 27183593
